Compound: cocaine
Species: Homo sapiens
Database: Probes & Drugs

Targets (5):
- KCNH2 (potassium voltage-gated channel subfamily H member 2): biochemical pActivity 5.14
- SLC6A4 (solute carrier family 6 member 4): biochemical pActivity 6.44
- MAPT (microtubule associated protein tau): biochemical pActivity 5.05
- SLC6A2 (solute carrier family 6 member 2): biochemical pActivity 6.08
- SLC6A3 (solute carrier family 6 member 3): biochemical pActivity 6.52
